Organism: Homo sapiens
Source: Probes & Drugs

Targets (5):
- CHRNA3 (cholinergic receptor nicotinic alpha 3 subunit): cellular pActivity 8.65
- CHRNA4 (cholinergic receptor nicotinic alpha 4 subunit): cellular pActivity 6.29
- CHRNA7 (cholinergic receptor nicotinic alpha 7 subunit): cellular pActivity 6.18
- CHRNB2 (cholinergic receptor nicotinic beta 2 subunit): cellular pActivity 6.29
- CHRNB4 (cholinergic receptor nicotinic beta 4 subunit): cellular pActivity 8.65

Compound: PD128348
